Transcription factor: CBX2 (chromobox 2)
Species: Homo sapiens
Database: ChEA3 tissue library, ovary
Content: genes co-expressed with the factor in samples of this tissue

Co-expressed genes (300):
NR2F6, MEX3A, ISYNA1, WIZ, ZNF687, FZD2, CHERP, MAZ, RAB40C, RAB11B, CASKIN2, EHMT2, CAD, FBN3, ZNF853, FBXL19, FAM171A2, FASN, LTBP4, ZNF358, TBC1D16, CBX8, CHTF18, MCM2, LRRTM1,
EFNA2, B4GALNT4, CRLF1, PTBP1P, NOTCH3, SOX12, REPIN1, SAMD11, CTXN1, FUS, ZBTB12, RCOR2, TTYH2, PCGF2, MIR1915HG, DVL3, MTND4P24, FAAP100, TMEM59L, SMARCA4, BOC, PYY, CHPF, CRAMP1, NT5DC2,
RASSF10, WDR6, PTOV1, BRAT1, CTB-33G10.1, CCDC74A, MMP23A, FOXN4, AKAP8L, FOXP4, SETD1A, SLC5A6, ZNF598, CEP131, CRTC1, CCDC71, ALPL, IRF2BP1, ASPNAT, RTN4R, FOXO1B, DNAAF5, RNF26, CCDC74B, EPHB4,
ZNF786, CD276, PIGQ, SLC4A2, PHC1P1, PTCH1, MTA1, HCFC1, PPY, TSC2, BRD4, ZCCHC3, UBQLN4, CCDC78, ZNF282, CROCC, POMGNT2, FKBP8, ATP13A1, MFAP2, TCF3, PTPN23, LRP4, INTS1, AC007192.4,
PKN1, ARMC5, C1QTNF12, CLIP3, ABHD8, SRSF1P1, POLD1, FGFRL1, GPS1, CTC-360G5.8, VASN, SNRNP200, CAMSAP3, ADAM11, ESPNL, ZNF703, PDIA2, GDF11, PIK3R2, CLDN5, WASH2P, RFX1, ZNF467, PDK2, KCNJ12,
BTBD2, UPF1, ERF, LAMB2, PCOLCE, KIAA1549, PKD1P6, CAPN10, UBE2O, TELO2, FBXW9, LONP1, TCF7L1, MXRA8, RABL6, TMEM161A, ADGRL1, KEAP1, ESPL1, VANGL2, TUBB4A, NELFB, FKBP10, DDX54, E4F1,
TNPO2, TEDC2, NME4, IGLV3-30, PTPRS, DMWD, ARHGEF40, HACL2, ARHGEF17, DNPH1, ZNF219, TBCD, SALL2, GFY, DUS1L, TRIL, ST8SIA2, SIX5, CCND2, NISCH, SLC10A4, CD248, TMEM94, GTPBP6, MLST8,
HNRNPA0, RP11-589F5.4, ANKRD34A, PCDHB12, RPTOR, DENND4B, TCEA2, KIAA2013, ZNF768, FEN1P1, KREMEN2, ZMYM3, FGD1, PRKAR1B, ZNF496, GTF3C1, RP11-262H14.5, GPRC5B, WBP1, P3H3, SLC38A10, TNRC18, LRRC45, KMT5C, AC093838.4,
AC012358.4, CDC42EP5, RHBDL1, SLC9A3, TTYH3, PRR12, CILP2, KRABD3, SERPINH1, ZNF142, C1orf159, HNRNPM, MAP1S, GLI1, CDC5L, SAPCD2, MED24, GPR137, BAIAP3, LRWD1, SLC29A2, CERS1, PLPPR3, MAPK8IP3, RP11-669B18.1,
OGFOD3, MED26, ULK1, SYNGAP1, NTN3, ARHGAP39, WDR83, MPP2, NEURL4, CASKIN1, GLIS2, BRME1, TNNI1, RNPS1, OPN4, ZIC1, HDAC5, SPINDOC, TRIM28, ATP8B2, IGSF8, LSM14B, EVA1B, GPR153, MAFIP,
LDB1, ZNF668, PLXND1, NAA60, WDR86, VPS37D, ZNF497, RNF43, JMJD4, TBL3, BCL9, ATG4B, SCARF2, NRARP, CPT1C, OR7E86P, RP11-174O3.1, C2CD4C, MIB2, HSPBP1, ZNF628, NES, PPP1R9B, ITM2C, TRMT1,
DHX30, ROR2, ZNF444, ZIC4, GOLGA2P7, EXOC7, PKD1P1, LRRC4B, HNRNPA3, NPHP4, GTF2F1, RCC1L, ARHGEF25, RPSAP63, WDR90, TMEM201, ECRG4, TRAPPC5, SEPTIN9, PDZD4, WDR24, RUSF1, BMP7, NAGS, RP11-63K6.5
